Organism: Homo sapiens
Source: Enrichr library DisGeNET
Set type: genes associated with a disease
Resource: https://www.disgenet.org

Genes (219):
CLN8, PACS1, LTBP4, SOBP, SLC2A1, ATP1A3, SPR, EZH2, TH, COG6, DYNC1H1, LAS1L, CRADD, MCOLN1, SIN3A, MCTP2, SLC6A8, NSUN2, COA8, DMD, KANSL1, ADSL, ATAD3A, PGK1, PRMT7,
MEF2C, BTK, ATP6V1A, CREBBP, NLGN4X, CAMTA1, SYNGAP1, FKTN, ASXL1, PYCR1, PIK3R1, MYT1L, ATP6V1E1, DYRK1A, SNRPN, ALDH7A1, TECR, MFSD8, PPM1D, DLG3, LEMD3, PWRN1, MKKS, USP9X, ATP6V0A2,
CHKB, GATM, PLP1, DPYS, TBL1XR1, SNORD115-1, KCNJ10, DHTKD1, BRPF1, RPS6KA3, NPAP1, SIM1, ASPA, SETD2, ADK, ZMYND11, GAMT, KIDINS220, AP4B1, CBL, EHMT1, ALDH5A1, CEP63, SCN1A, HUWE1,
TPO, MBD5, AIFM1, WDR81, HNRNPU, RAI1, CCDC174, NDN, ERCC2, TINF2, STXBP1, NIPBL, NF1, SETD5, SDCCAG8, KMT2A, IQSEC2, NALCN, IFT172, TNIK, ASPM, WDR62, SFXN4, AASS, GNB5,
DPYD, FOXP2, C19orf12, EIF2S3, TRIO, PWAR1, TUBB, PPP1CB, TBX1, BBS1, CP, MEIS2, PIGY, PTEN, PIGO, KAT6B, KDM5C, HDAC8, BBS4, MKRN3-AS1, ERMARD, PRKAR1A, TPRN, GRIN2B, PIGG,
UBE3A, THRB, PLA2G6, ASXL2, ARID1B, CSNK2A1, EBF3, PQBP1, LAMA1, ATP6AP2, PRKD1, DOCK8, VPS37A, TSHR, SNHG14, ARX, OPHN1, MAPRE2, VAC14, GORAB, FTSJ1, AUTS2, SNORD116-1, TWIST2, AHDC1,
BMPR1B, SLC17A5, MECP2, DEAF1, GRIN2A, ACADS, BRWD3, PEX1, SHANK3, MTFMT, PHF8, RNF125, SF3B4, INPP5E, FLNA, IGF1R, NFIX, PDE4D, GALE, NSDHL, ARID1A, SPARC, CDK13, TPP1, AGA,
LRPPRC, SATB2, PCDH19, PURA, NSD1, CWC27, BSCL2, WAC, DHX30, COL11A2, SPTBN2, AFF2, HSD17B10, PAK3, CDKL5, MTPAP, VLDLR, FGFR1, HERC2, AUH, PRKRA, PMPCA, DNAJC12, MAGEL2, EFTUD2,
TTI2, TBX4, DAG1, MKRN3, SH2B1, FOXP1, HNMT, COL2A1, FLII, FRA16E, L1CAM, EP300, HMGA2, CFAP418, XRCC4, WDR45, ACOX2, GSPT2, SOX5

Gene list: Delayed speech and language development
